Organism: Danio rerio
Source: Alliance of Genome Resources disease annotations
Evidence codes: IEA electronic annotation

Associated genes (2):
- c1galt1la (core 1 synthase, glycoprotein-N-acetylgalactosamine 3-beta-galactosyltransferase 1, like a): implicated via orthology, IEA based on C1GalTA (Dme)
- c1galt1lb (core 1 synthase, glycoprotein-N-acetylgalactosamine 3-beta-galactosyltransferase 1, like b): implicated via orthology, IEA based on C1GalTA (Dme)

Further genes annotated to more specific terms (33):
ccr11.1, ccr2, cd28, cd36, cd40, cd40lg, cd86, dnmt3aa, dnmt3ab, dnmt3ba, dnmt3bb.1, dnmt3bb.2, dnmt3bb.3, fas, igf1, il10, il1fma, il4, itgb3a, itgb3b, mhc2d8.45b1, mhc2dab, mhc2dbb, mhc2dcb, mhc2dgb,
plat, ptpn22, si:cabz01093077.1, tgfb1a, tgfb1b, thbd, vtna, vtnb

Disease: autoimmune disease of blood
An autoimmune disease that is the abnormal functioning of the immune system that causes your immune system to produce antibodies or T cells against cells and/or tissues in the blood.
Identifier: DOID:0060050
Parent terms: is a autoimmune disease
Child terms with annotated genes: granulomatosis with polyangiitis (11); autoimmune hemolytic anemia (1); primary thrombocytopenia (24)
